Gene set: chronic rhinitis
Species: Homo sapiens
Database: Harmonizome dataset DISEASES Text-mining Gene-Disease Association Evidence Scores
Description: A rhinitis which is persistent and long-lasting. It may occur with diseases such as syphilis, tuberculosis, rhinoscleroma, rhinosporidiosis, leishmaniasis, blastomycosis, histoplasmosis, and leprosy, all of which are characterized by the formation of inflamed lesions (granulomas) and the destruction of soft tissue, cartilage, and bone. Chronic rhinitis causes nasal obstruction, pus-filled discharge from the nose, and frequent bleeding. (Human Disease Ontology, DOID_8252)
Set type: disease
Association: gene-disease associations from automated text-mining of biomedical literature
Measurement: association by text-mining

Genes (47):
- ZBTB7A (zinc finger and BTB domain containing 7A)
- PAF1 (PAF1 component of Paf1/RNA polymerase II complex)
- HRH1 (histamine receptor H1)
- OR2AG1 (olfactory receptor family 2 subfamily AG member 1)
- MED28 (mediator complex subunit 28)
- ALOX15 (arachidonate 15-lipoxygenase)
- ASNS (asparagine synthetase (glutamine-hydrolyzing))
- NANP (N-acetylneuraminic acid phosphatase)
- TAC1 (tachykinin precursor 1)
- CYSLTR1 (cysteinyl leukotriene receptor 1)
- LTC4S (leukotriene C4 synthase)
- PTGDR2 (prostaglandin D2 receptor 2)
- ECE1 (endothelin converting enzyme 1)
- TIMP4 (TIMP metallopeptidase inhibitor 4)
- CD8B (CD8 subunit beta)
- EDN1 (endothelin 1)
- TBXA2R (thromboxane A2 receptor)
- GZMB (granzyme B)
- CD79A (CD79a molecule)
- TCHH (trichohyalin)
- IL5 (interleukin 5)
- IDUA (alpha-L-iduronidase)
- E2F4 (E2F transcription factor 4)
- TUBA1A (tubulin alpha 1a)
- PRF1 (perforin 1)
- CD80 (CD80 molecule)
- CTLA4 (cytotoxic T-lymphocyte associated protein 4)
- PPP1R12A (protein phosphatase 1 regulatory subunit 12A)
- MS4A2 (membrane spanning 4-domains A2)
- CD86 (CD86 molecule)
- FASLG (Fas ligand)
- CCR3 (C-C motif chemokine receptor 3)
- CAMP (cathelicidin antimicrobial peptide)
- PTGDS (prostaglandin D2 synthase)
- KNG1 (kininogen 1)
- TBX21 (T-box transcription factor 21)
- CYP2B6 (cytochrome P450 family 2 subfamily B member 6)
- PCLAF (PCNA clamp associated factor)
- TIMP3 (TIMP metallopeptidase inhibitor 3)
- PTGS1 (prostaglandin-endoperoxide synthase 1)
- TRPV1 (transient receptor potential cation channel subfamily V member 1)
- FUS (FUS DNA/RNA binding protein)
- ALOX5 (arachidonate 5-lipoxygenase)
- CD4 (CD4 molecule)
- SELL (selectin L)
- NOS2 (nitric oxide synthase 2)
- MMP7 (matrix metallopeptidase 7)
